# positive regulation of apoptotic process

Organism: Xenopus tropicalis
Source: Gene Ontology annotations
Aspect: biological process
Evidence codes: IBA biological aspect of ancestor; IEA electronic annotation; ISS sequence or structural similarity

Any process that activates or increases the frequency, rate or extent of cell death by apoptotic process.

Genes annotated directly (1):
- diablo (diablo, IAP-binding mitochondrial protein): acts upstream of or within, ISS; IEA

Genes annotated directly: acts upstream of or within, ISS (5):
flcn, foxo1, melk, rbm5, tnfaip8

Genes annotated directly: acts upstream of or within, IEA | involved in, IBA (7):
plekhn1, htra2, bnip3l, phlda1, bok, casp2, bnip3

Genes annotated directly: acts upstream of or within, IEA (10):
phlda2, abl1, LOC116410220, bcl10, bax, tnfrsf12a, casp8, bid, casp10, cradd

Genes annotated directly: involved in, IBA (27):
- aifm2 (AIF family member 2)
- bad (BCL2 associated agonist of cell death)
- bak1 (BCL2 antagonist/killer 1)
- bcl2 (B-cell CLL/lymphoma 2)
- bcl2l1 (BCL2 like 1)
- bcl2l2 (BCL2-like 2)
- bmf (Bcl2 modifying factor)
- casp1 (caspase 1)
- dapk1 (death associated protein kinase 1)
- dapk2 (death-associated protein kinase 2)
- dapk3 (death-associated protein kinase 3)
- dusp6 (dual specificity phosphatase 6)
- htra1 (htra serine peptidase 1)
- htra4 (htra serine peptidase 4)
- ing4 (inhibitor of growth family member 4)
- lats1 (large tumor suppressor kinase 1)
- lats2 (large tumor suppressor kinase 2)
- LOC101732252 (serine/threonine-protein kinase 17A)
- map3k10 (mitogen-activated protein kinase kinase kinase 10)
- mapk8 (mitogen-activated protein kinase 8)
- sav1 (salvador family WW domain containing protein 1)
- sphk2 (sphingosine kinase 2)
- stk17a (serine/threonine kinase 17a)
- stk3 (serine/threonine kinase 3)
- tfpt (TCF3 (E2A) fusion partner (in childhood Leukemia))
- tgm2 (transglutaminase 2)
- zbp1 (Z-DNA binding protein 1)

Further genes annotated to more specific terms (30):
- casp3.2 (caspase 3, gene 2)
- casp6 (caspase 6)
- casp7 (caspase 7)
- casp9 (caspase 9)
- cd40lg (CD40 ligand (TNF superfamily, member 5, hyper-IgM syndrome))
- faslg (Fas ligand)
- fbxw7 (F-box and WD repeat domain containing 7)
- fzd7 (frizzled class receptor 7)
- gsk3a (glycogen synthase kinase 3 alpha)
- gsk3b (glycogen synthase kinase 3 beta)
- ing5 (inhibitor of growth family member 5)
- lta (lymphotoxin alpha)
- ltb (lymphotoxin beta)
- mcl1 (MCL1, BCL2 family apoptosis regulator)
- nck1 (NCK adaptor protein 1)
- nck2 (NCK adaptor protein 2)
- pawr (PRKC, apoptosis, WT1, regulator)
- ptrh2 (peptidyl-tRNA hydrolase 2)
- rilpl1 (Rab interacting lysosomal protein-like 1)
- rps3 (ribosomal protein S3)
- styxl1 (serine/threonine/tyrosine interacting-like 1)
- tfap2b (transcription factor AP-2 beta)
- tnf (tumor necrosis factor)
- tnfsf10 (TNF superfamily member 10)
- tnfsf10l (tumor necrosis factor (ligand) superfamily, member 10 like)
- tnfsf11 (TNF superfamily member 11)
- tnfsf14 (TNF superfamily member 14)
- tnfsf15 (TNF superfamily member 15)
- tpd52l1 (tumor protein D52 like 1)
- XB5812047 (provisional ortholog of caspase 7)

Identifier: GO:0043065
Synonyms: up regulation of apoptosis; up-regulation of apoptosis; upregulation of apoptosis
Parent terms: is a regulation of apoptotic process; is a positive regulation of programmed cell death
Regulates: positively regulates apoptotic process
Child terms with annotated genes: positive regulation of neuron apoptotic process (13); positive regulation of anoikis (1); positive regulation of apoptotic signaling pathway (20)
